ZNF883 (zinc finger protein 883)
Homo sapiens, ChEA3 tissue library, lymphatic

Content: genes co-expressed with the factor in samples of this tissue

Co-expressed genes (300):
RP11-755J8.1 FTCDNL1 SNX18P3 BP-2189O9.2 ANKRD20A17P RFPL1 UBXN8 FAM91A1 RP1-152L7.5 CCPG1 RP11-266K4.1 RP11-844P9.2 XXBAC-BPG181B23.6 CR848007.2 ANKRD20A2P CTD-2285G11.1 RP11-250H24.2 RP11-213G2.1 OR2A1 RP13-210D15.4 BP-2171C21.2 RP4-758J24.4 ACSM4 TP53TG3D OR2A9P
RP11-506K19.1 CYP4F25P YTHDF3 RP11-307N16.6 PRSS51 C3orf80 RTL1 TRIOBP RP11-211N8.3 RP5-1173I20.1 TAOK1 KIAA0040 RNASE2 RP11-403I13.4 AC027682.1 HAPSTR1 OOSP1 AC073464.7 OR4N2 RP5-1059H15.1 GXYLT1P4 ZBTB45P2 SEPTIN14P19 SEC22B RP13-228J13.10
BX004987.1 PRR34 ADAM21 TMEM191B H3P4 AC144568.4 RP11-403I13.9 CTC-312O10.2 ALDH3B1 RP11-848G14.2 RP1-172H20.4 RP11-69H7.2 BMS1P21 FRG2KP RP11-605P22.1 FAM74A3 INSL6 RP11-553K23.2 REP15 BP-21264C1.1 MBL1P RP11-55J15.2 RP11-112J1.3 RP11-408E5.4 RP11-1280N14.3
RP11-236F9.2 PDE4DIPP4 RP13-512J5.1 AP005242.1 ZNRF2P2 MGAT2 RP11-244E17.1 CH17-13I23.3 PGA4 MLEC SLC30A5 SMIM10L2B CSAG3 ST7 GIMD1 MGAM2 MOXD2P ERVMER34-1 MMP12 AC000095.12 PGA5 UHRF2P1 OR2A20P AC008694.3 LAP3
XXBAC-BPG32J3.20 RP11-166N6.3 AC007272.3 RP11-50E11.2 RP11-368M16.7 RP3-369A17.2 AC073135.8 CICP6 OR2A42 RPL23AP34 RP11-104G3.2 PPP1R2P2 ANKRD20A9P C5orf67 C1QTNF9B PFN1P6 SLC9C2 SULT1A4 OR2C3 AC025263.3 DEFB109A ZP3RP ANKRD20A1 CCDC196 PKD1L3
UBE2L2 HCAR2 RP13-210D15.9 ATXN3L OR5BK1P SERTM2 AC005255.3 RP11-74M13.5 RP11-474N8.9 CCDC175 BTNL10P RP11-23J9.7 SCAMP1 RP11-340E6.1 TMC3 ADRB3 ZCCHC18 RP11-403P17.5 PPP1R2P1 CALHM6 RBBP4P2 RP11-23J9.6 DDN CCDC192 NAA60
EFR3B SULT1A2 RP11-108M9.5 RNASE3 ZFP92 RP11-458D21.5 TSTD3P GRIFIN RP11-586K12.13 RP11-294C11.11 TAS2R12P FAM187B2P PDPK2P LINC03124 RP11-231C14.6 OR5AK1P ADAM20P1 SIGLEC22P RPSAP65 FADS2B DAQB-331I12.15 HCAR3 LINC00674 TTC4P1 SLC68A1
OR5G4P LY6G6E AC004381.8 AC244489.1 NKX6-2 SMARCE1P7 INHCAP MTRF1L AC016582.2 PTCHD3P1 SERTAD4BP RPL23AP87 NPPA ST3GAL1P1 MOSMO CADM3 LBX2 RP4-809F18.1 ABHD16A NBEAP3 RP11-96L14.7 SYNJ2BP-COX16 RP11-131M6.1 ALX3 GPR162
CYP2G1P PTEN CDRT15 CCDC181 SMPDL3B CSPG4P5 ZNF267 RNY4P13 PFN1P3 RPS21P4 RP11-1223D19.1 MICE IQCF5 RAB40A RP11-1036E20.7 OR8T1P ACKR5 XX-FW81066F1.2 RPS10P14 RP11-177B4.1 AGAP12P KCNE3 RAB27B GLUD1P2 WHR1B
BAALC CC2D2B AL365273.1 RP11-381O7.3 LRRC7 GPR79P AC098826.5 CSAG2 EAF1 RP11-104H15.12 LMAN1L IGLL3P BMS1P17 ULK4P2 C3orf86P C16orf82 AC010547.9 LILRA3 GS1-114I9.3 PRM2 GOLGA2P11 AC114737.3 AC023908.1 TAS2R1 SMIM10L2A
RP11-504P24.3 AC007283.4 RP11-241F15.7 OS9 PPP1R2P4 OR5AK2 HMGN2P27 TPTE2 RP11-756A22.7 GCSHP3 RP11-741G21.1 RP11-407P15.1 RP11-353N4.5 NUDT3 KCNJ13 OR6F1 RP11-145E5.5 STRIP1 RP11-481L19.3 PPP1R2P10 LRRC37BP1 SUGT1 NUPR2 AF011889.5 RP11-113D6.10
CCDC150P1 TBC1D14 CTD-2666L21.1 LRRC8B RP13-33H18.1 FAM187A RP11-495P10.10 CST13P FLVCR2 PSPC1P1 GTF2IP2 SPOPL MRPL35P3 ANKRD20A5P FAM153CP RP11-84A14.6 RP3-461F17.3 ADAM7 VN1R33P RAB3A RP11-382B18.5 GLUD1P3 CCDC180 OR14A2 FAM91A3P
